Organism: Mus musculus
Source: MSigDB 2026.2.Mm, Mammalian Phenotype Ontology

Members (40):
Hpgds, Cish, Rgs3, Rgs13, Ppia, Dusp10, Ptges2, Ptger3, C3ar1, Milr1, Tbxa2r, Fcer1a, Il13, Il25, Fyn, Mir21a, Cd276, Cd28, Dusp1, Mme, Il4ra, Pla2g4a, Ptgdr2, Ptges, Mfsd2b,
Trpm4, Ighg1, Exph5, Pip5k1b, Tnfrsf1a, Ptafr, Fcer2a, Lilrb4a, Adora2b, Stard7, Rab44, Lpar2, Cd300lf, Enpp3, Fcgr2b

Gene list: MP_INCREASED_SUSCEPTIBILITY_TO_TYPE_I_HYPERSENSITIVITY_REACTION
greater likelihood of developing a response manifested by localized or generalized reaction that occurs immediately (minutes) after exposure to an antigen to which the person/animal was previously sensitized; it is IgE-mediated, and mast cell activation and degranulation are hallmarks
Exact source: MP:0005596
